Organism: Rattus norvegicus
Source: Alliance of Genome Resources disease annotations
Evidence codes: IEA electronic annotation

Associated genes (1):
- Ttll5 (tubulin tyrosine ligase like 5): implicated via orthology, IEA based on TTLL5 (Hsa)

Disease: cone-rod dystrophy 19
A cone-rod dystrophy that has material basis in homozygous or compound heterozygous mutation in the TTLL5 gene on chromosome 14q24.
Identifier: DOID:0111025
Synonyms: CORD19; TTLL5-RELATED CONDITION; TTLL5-RELATED DISORDERS
Parent terms: is a cone-rod dystrophy; is a retinitis pigmentosa
